Phenotype: Hypoplastic spinal processes
Species: Homo sapiens
Database: Human Phenotype Ontology gene annotations
Identifier: HP:0008460
Synonyms: Underdeveloped spinal processes
Parent terms: is a Aplasia/Hypoplasia involving the vertebral column

Genes with this phenotype in their diseases (1):
- NOG (noggin): multiple synostoses syndrome 1 (OMIM:186500)
